# SGPL1

Organism: Homo sapiens
Source: Enrichr library BioPlex 2017
Set type: proteins that physically interact with the named protein or belong to its complex
Resource: http://bioplex.hms.harvard.edu/

Genes (16):
- AIFM1 (apoptosis inducing factor mitochondria associated 1)
- ANKRD12 (ankyrin repeat domain 12)
- BTN2A1 (butyrophilin subfamily 2 member A1)
- CACNG5 (calcium voltage-gated channel auxiliary subunit gamma 5)
- CDH5 (cadherin 5)
- IL13RA2 (interleukin 13 receptor subunit alpha 2)
- ISLR (immunoglobulin superfamily containing leucine rich repeat)
- MED21 (mediator complex subunit 21)
- MORF4L1 (mortality factor 4 like 1)
- P2RX1 (purinergic receptor P2X 1)
- PACC1 (proton activated chloride channel 1)
- SEMA7A (semaphorin 7A (JohnMiltonHagen blood group))
- TRARG1 (trafficking regulator of GLUT4 (SLC2A4) 1 (gene/pseudogene))
- TRIM9 (tripartite motif containing 9)
- VSIG4 (V-set and immunoglobulin domain containing 4)
- ZNRF4 (zinc and ring finger 4)
